# CREBZF (CREB/ATF bZIP transcription factor)

Organism: Homo sapiens
Source: ChEA3 tissue library, all tissues
Content: genes co-expressed with the factor in samples of this tissue

Co-expressed genes (300):
HNRNPA3P13, DDX17, ZKSCAN8, EEF1B2P8, GBA1LP, OR8B7P, HNRNPU, EIF4B, OGT, WASH5P, TOPBP1, ACIN1, DIDO1, NUFIP2, SFPQ, AHSA2P, XPO5, ILF3, BTAF1, SRRM2, NR2C2, LENG8, KDM5C, SENP3, XPO1,
SRSF1, CHD3, PANK3, RPL7P35, SNRNP200, HNRNPA3, TTC14, DDX39B, ZNF181, PLCG1, SNRNP70, PHF10, PRRC2B, DENND6A, NUMA1, SP1, TRRAP, SP3, PRRC2A, GTF2I, ERMP1, BRD2, NUP210, CPSF7, UBTF,
CNOT1, CCNL2, HNRNPL, MSI2, UBR5, BLTP2, PRKDC, HNRNPK, CDKN1B, MAT2A, GCN1, UBP1, TM9SF3, PRPF8, CYP4F35P, STT3B, DCAF8, SERBP1, LMNB1, HUWE1, INCENP, SNX5, CCAR2, KHDC4, ZNF664,
RNF169, U2AF2, NUP205, NSUN5P1, RP11-98D18.7, NOP9, DDX42, GOLGA6L9, AQP11, TUBGCP6, ZRANB2, INPPL1, MCM3AP, EEF2, CHD4, WDR6, RBM12, ANAPC2, MKI67, GOLGA8B, PPP4R3A, UBR4, CNOT3, RP11-419N10.5, GOLGA8A,
INTS3, FUBP1, ASXL1, HNRNPUL1, MTA2, KDM3B, PBX2, ZC3H11A, IPO7, FUS, SF1, ICE1, FUBP3, POLE, RBM15, USP24, TMPO, EIF3B, TPT1, SMG1, TRAPPC10, PPP1CC, MAN2C1, MTA1, SRSF2,
CCDC14, CTC-498M16.3, ESYT2, SLC25A36, AL589743.1, XPOT, NSD1, EP400, SUGP2, LRPPRC, ZMYM2, FNBP4, RALGAPB, GOPC, RFX5, CAPRIN1, PKD1P1, ATXN2L, NONO, KHNYN, PTPN11, DHX9, TAF15, SF3B1, DDX11,
TRIT1, RNF31, CANX, RAD23B, PTAR1, RP11-488L18.4, SREBF2, SLC35E2B, ATP1A1, MAZ, LDB1, QSOX2, HNRNPA0, NUP153, NEURL4, KDM2A, SYNGAP1, TOMM20, USP19, CMTR1, UPF1, TAOK2, PCF11, SUPT6H, SRRT,
FAM168B, NSD2, KHSRP, HNRNPA2B1, PIEZO1, GANAB, TAF7, ANAPC1, EIF4G1, JRK, FBXL19, SUN1, CAD, HNRNPUL2, CBR3, NSUN2, MDN1, SLC38A1, HERC2P2, SMG5, BIRC6, GTF3C1, MOGS, RPL12, LNPEP,
RFX7, WDR82, DDB1, TMEM250, HDGF, ATXN7L3, MBD1, DHX15, UBA2, HTT, MIB1, TNPO2, MED13L, SH3GLB2, RPS4X, CSDE1, SRCAP, PARP1, PWWP2A, SF3B3, RPL4, TCF20, RP11-22B23.1, TCF3, SESN3,
RAB40C, PRPF19, SKIC2, HMGN1, ZNF384, GRK2, RBM33, SBF1, GLYR1, SMARCD1, EEF1G, ATXN1L, PCNX3, NAP1L1, POM121, SRSF5, CCNG2, TOP2B, NPIPA1, SEC16A, RBM39, MLLT6, TRA2B, SMC4, PTPRS,
PURB, AKT1, DGCR8, FCRLB, DPY19L3, RBM12B, CPS1, NCAPD3, SPTAN1, DENND11, DDX23, TET3, KPNB1, FAM168A, BCL2, UBFD1, INTS1, ZDHHC20, SMARCD2, PZP, CRAMP1, NACAP7, ATM, TRIO, CLASRP,
SPEN, RP11-958N24.1, SAFB, TMEM259, SSRP1, CUL9, GTF3C4, MPRIP, B4GALNT4, REPIN1, PTBP1, PDS5A, PPP6R1, UHRF2, ENGASE, CLK2, CGGBP1, ATAD2, TAF1C, MAPK8IP3, ANKRD52, WNK1, DUS1L, ZBTB12, MCM2
